Brachydactyly type A1
Homo sapiens, Enrichr library Rare Diseases AutoRIF Gene Lists

Set type: genes associated with a disease
Resource: https://amp.pharm.mssm.edu/geneshot/

Genes (24):
- BMPR1A (bone morphogenetic protein receptor type 1A)
- BMPR1B (bone morphogenetic protein receptor type 1B)
- BOC (BOC cell adhesion associated, oncogene regulated)
- CDON (cell adhesion associated, oncogene regulated)
- CMBL (carboxymethylenebutenolidase homolog)
- GAS1 (growth arrest specific 1)
- GDF5 (growth differentiation factor 5)
- GLI1 (GLI family zinc finger 1)
- GPI (glucose-6-phosphate isomerase)
- HHIP (hedgehog interacting protein)
- HIP1 (huntingtin interacting protein 1)
- IGFBP5 (insulin like growth factor binding protein 5)
- IHH (Indian hedgehog signaling molecule)
- INSL5 (insulin like 5)
- MSX1 (msh homeobox 1)
- MSX2 (msh homeobox 2)
- NOG (noggin)
- PTCH1 (patched 1)
- PTHLH (parathyroid hormone like hormone)
- REN (renin)
- ROR2 (ROR family WNT receptor 2)
- SHH (sonic hedgehog signaling molecule)
- SMO (smoothened, frizzled class receptor)
- SOSTDC1 (sclerostin domain containing 1)
